# inositol-1,4,5,6-tetrakisphosphate 6-phosphatase activity

Organism: Gallus gallus
Source: Gene Ontology annotations
Aspect: molecular function
Evidence codes: IBA biological aspect of ancestor; IEA electronic annotation; ISS sequence or structural similarity

Catalysis of the reaction: 1D-myo-inositol 1,4,5,6-tetrakisphosphate + H2O = 1D-myo-inositol 1,4,5-trisphosphate + phosphate.

Genes annotated directly (1):
- MINPP1 (multiple inositol-polyphosphate phosphatase 1): enables, IBA; IEA; ISS

Identifier: GO:0030352
Parent terms: is a inositol tetrakisphosphate phosphatase activity
